Organism: Homo sapiens
Source: ChEA3 tissue library, osteoblast
Content: genes co-expressed with the factor in samples of this tissue

Co-expressed genes (300):
JUND, NR2F6, MTA1, ZNF865, TGFBR3L, TRIP10, RNASEK-C17orf49, SSBP4, ZNRF2P1, IER5, LRRC24, CTU1, PRICKLE4, FBRSL1, HOXC12, LEMD2, UBALD1, CBARP, RP11-578F21.10, NECTIN2, NKX6-2, RP11-691N7.6, FZD2, TFEB, EVA1B,
CDC42EP5, AC234582.1, MYPOP, AGRN, CITED4, ZNF444, COL4A5, ZFPM1, TMEM259, CLASRP, SNRNP70, ZNF580, CTC-260F20.3, AMN, ZSWIM4, PBX2, DEF6, SGSM3, KIFC2, DMWD, SPEG, DRD4, PARP4P2, FBN2, SLC5A2,
ABHD17A, ZNF358, CYTH2, SLC22A17, RBCK1, AC234582.2, ARAP3, FIZ1, CSNK1D, TTYH3, COL18A1, ADAT3, HSF1, RNF44, TRABD, UNC5CL, NIPAL4, SLC2A4RG, STAG3L1, SCARF2, HIF3A, DNM1, RPL36A-HNRNPH2, ITM2C, BICRA,
TEN1-CDK3, GRIN3B, ZFTRAF1, MIR1915HG, IQCJ-SCHIP1, PGGHG, C11orf71, LRCH4, ARRDC1, SH3BP2, ADA2, ANAPC2, RP11-101E3.5, LRRC47, ATG4B, ZNF414, TTC36, FAM229A, MAMDC2, ISYNA1, POLR3E, RP11-329A14.1, COL4A6, PNMT, INAFM1,
MADCAM1, CTD-2086L14.1, REXO1, CHKB-CPT1B, DUS1L, SSPOP, SHC1, HDAC7, MMP23B, GSTT2, RP11-420H19.3, SLC75A1, PLA2G4B, COL9A2, PLD3, AGAP3, ZNF467, MAPK12, LMNTD2, AC009133.22, TLR9, INO80E, RASSF4, ZCCHC3, PGS1,
PMS2P7, NSMF, TBX1, SCRIB, ATP2B3, PLEKHH3, ANKRD13D, B4GALNT4, TIGD5, RASGRP2, TJAP1, CPT1B, SPSB3, OGFR, FBP2, CTD-2576F9.1, SLC4A11, C8orf82, DLG4, SLC25A6P2, TYK2, CEL, RAB11B, IRF2BP1, SYDE1,
ZNF775, TMUB2, TRMT2A, SOX12, EIF3CL, CSNK1G2, CCDC102A, TMEM238, LRRC4B, TMEM63C, GTPBP3, MARK4, PLCD3, CLSTN2, WDR6, BRICD5, BRAT1, SLC18A3, GLT8D2, CALY, TMEM187, TSPAN9, TRNP1, AKAP17A, TOR4A,
SPINK5, PPP1R12C, HAGHL, POLRMTP1, NCOR2, LHX8, GOLGA8S, SETP3, ZNF316, RRAS, EPHA2, GRAMD1A, PCDHA12, DCAKD, SCAF1, CTD-2544L4.1, NSUN5P2, IRF2BPL, HSPB1, DDX11L16, MST1P2, IP6K3, TSPAN14, SLC25A28, OBSCN-AS1,
BRSK2, MIB2, GPR63, CAND2, NPEPL1, SHFL, PCDHAC1, APBA3, CHAT, RP11-290H9.2, CROCCP1, RING1, MIOX, FBXO17, INTS15, GP1BB, SLC12A9, DUSP8P5, MAP4K2, SLC33A2, ARGLU1, PCDHA11, ZNF696, RP11-80H5.5, KLHL17,
TP53I13, TLNRD1, CCNP, KCNH8, TRAF1, RHOT2, GPSM1, FAM171A2, SH2D3C, RNASEH1P1, ANXA2P1, PKP2, MOV10L1, RP11-1035H13.3, HDAC10, INTS11, PKIB, TFAP2A, SIX5, ARMC12, PCGF2, NEURL4, ING5, CSPG4P5, CHST7,
MAP1LC3A, RASL10A, PCDHA7, SPRY1, PTK7, USP21, RNASEH1P2, CTB-50E14.5, LRRC14, ANXA3, IER2, NME3, KRT8, DNAJC4, F2RL2, BBC3, POTEE, PCDHA2, CALCR, LRFN4, HES4, SPON2, FBXL6, MKNK2, CHST2,
TAF1C, ADAMTS7P1, IGFBP7, CDK10, PAPLN, PGBD4P8, RP4-669L17.8, MAGEL2, C1orf87, UBE2J2, GPAA1P2, BMS1P13, SAP25, DDR1, PRRT3, TM6SF1, UQCRFS1P1, ATXN2L, NIT1, MEX3D, AKAP8L, RP11-350E12.5, ARHGEF25, INPPL1, PAX3

Transcription factor: ZNF579 (zinc finger protein 579)
